# pulmonary tuberculosis

Organism: Rattus norvegicus
Source: Rat Genome Database disease ontology annotations
Evidence codes: ISO sequence orthology

A tuberculosis that is a contagious disease located in lungs. The infection has symptom fever, has symptom cough, has symptom difficulty in breathing, has symptom inflammatory infiltrations, has symptom formation of tubercles, has symptom caseation, has symptom pleural effusion, and has symptom fibrosis.

Genes annotated directly (105):
- Cxcl10 (C-X-C motif chemokine ligand 10): treatment, ISO PMID:29843631
- Nos2 (nitric oxide synthase 2): ISO PMID:19575238; ISO PMID:39046034 | susceptibility, ISO PMID:19575238
- Mmp7 (matrix metallopeptidase 7): ISO from CTD PMID:24890593
- Tap2 (transporter 2, ATP binding cassette subfamily B member): susceptibility, ISO PMID:9062973
- Nod2 (nucleotide-binding oligomerization domain containing 2): susceptibility, ISO PMID:18419343
- Il13 (interleukin 13): ISO PMID:10608794
- Mmp9 (matrix metallopeptidase 9): ISO PMID:16982845
- Tlr8 (toll-like receptor 8): ISO PMID:25572425; ISO PMID:38398882 | sexual dimorphism, ISO PMID:18927625; ISO PMID:21846947; ISO PMID:26043172; 2 more | susceptibility, ISO PMID:25928077; ISO PMID:37051380; ISO PMID:39260130
- Lta (lymphotoxin alpha): susceptibility, ISO PMID:20180006
- Il15 (interleukin 15): ISO PMID:11742275
- Itih4 (inter-alpha-trypsin inhibitor heavy chain 4): ISO PMID:29636444
- Il27ra (interleukin 27 receptor subunit alpha): ISO PMID:15749890
- Cd36 (CD36 molecule): susceptibility, ISO PMID:28693442
- Il1b (interleukin 1 beta): severity, ISO PMID:10543265; ISO PMID:10631206 | susceptibility, ISO PMID:16634865
- Tlr10 (toll like receptor 10): susceptibility, ISO PMID:37051380
- Lcn2 (lipocalin 2): disease progression, ISO PMID:30534124 | exacerbates, ISO PMID:19050270
- Cd14 (CD14 molecule): ISO PMID:18008256 | susceptibility, ISO PMID:18008256
- Gzma (granzyme A): ISO PMID:26025597
- Mif (macrophage migration inhibitory factor): susceptibility, ISO PMID:20439102
- Plaur (plasminogen activator, urokinase receptor): severity, ISO PMID:18359089
- Il6 (interleukin 6): ISO PMID:20624776
- Il33 (interleukin 33): ISO PMID:28128217
- RT1-Hb-ps1 (RT1 class II, locus Hb, pseudogene 1): ISO PMID:18652916
- Cd40lg (CD40 ligand): sexual dimorphism, ISO PMID:26043172
- Ptpn22 (protein tyrosine phosphatase, non-receptor type 22): ISO PMID:19563523
- Mbl2 (mannose binding lectin 2): ISO PMID:19199550
- Ccl2 (C-C motif chemokine ligand 2): ISO from CTD PMID:16352737 | susceptibility, ISO PMID:20111728
- Tlr9 (toll-like receptor 9): ISO PMID:19771452 | sexual dimorphism, ISO PMID:30529560 | susceptibility, ISO PMID:37051380
- Adipoq (adiponectin, C1Q and collagen domain containing): ISO PMID:22022605
- RT1-Db1 (RT1 class II, locus Db1): ISO PMID:28612994 | susceptibility, ISO PMID:24024195
- Cd163 (CD163 molecule): ISO PMID:27685837 | exacerbates, ISO PMID:27684274
- Irak1 (interleukin-1 receptor-associated kinase 1): ISO PMID:26043172 | sexual dimorphism, ISO PMID:26043172
- Il4r (interleukin 4 receptor): ISO PMID:21251883
- Ifng (interferon gamma): susceptibility, ISO PMID:39260130
- Ido1 (indoleamine 2,3-dioxygenase 1): treatment, ISO PMID:32369456
- Ifngr1 (interferon gamma receptor 1): ISO PMID:17392024 | susceptibility, ISO PMID:19575238
- Il23r (interleukin 23 receptor): ISO PMID:36483566
- Tnf (tumor necrosis factor): ISO PMID:9176116 | disease progression, ISO PMID:18212516 | susceptibility, ISO PMID:20650298
- Ccl5 (C-C motif chemokine ligand 5): ISO PMID:15128813 | susceptibility, ISO PMID:19335954
- Foxp3 (forkhead box P3): susceptibility, ISO PMID:29020928
- Il6r (interleukin 6 receptor): ISO PMID:20019339
- Cd209d (CD209d molecule): ISO from CTD PMID:16379498 | susceptibility, ISO PMID:19126442; ISO PMID:24874302
- Ada (adenosine deaminase): ISO PMID:12194640; ISO PMID:19460251; ISO PMID:2212911
- Ifngr2 (interferon gamma receptor 2): onset, ISO PMID:22057826
- Mmp8 (matrix metallopeptidase 8): ISO from CTD PMID:24890593
- Atf3 (activating transcription factor 3): ISO PMID:20856677
- Ptgdr2 (prostaglandin D2 receptor 2): ISO PMID:37460564
- Asap1 (ArfGAP with SH3 domain, ankyrin repeat and PH domain 1): ISO from CTD PMID:25774636
- Jun (Jun proto-oncogene, AP-1 transcription factor subunit): ISO PMID:19737230
- C3 (complement C3): ISO PMID:19472039
- Chit1 (chitinase 1): ISO PMID:22956876 | treatment, ISO PMID:22563552
- Egfr (epidermal growth factor receptor): disease progression, ISO PMID:22173705; ISO PMID:29621876
- Abcb1a (ATP binding cassette subfamily B member 1A): treatment, ISO PMID:26067842
- Slc11a1 (solute carrier family 11 member 1): ISO PMID:21169917 | susceptibility, ISO PMID:24024195
- Tlr1 (toll-like receptor 1): ISO PMID:16493059 | susceptibility, ISO PMID:37051380
- Pdcd1lg2 (programmed cell death 1 ligand 2): ISO PMID:23661793
- Il12rb1 (interleukin 12 receptor subunit beta 1): ISO PMID:15243935
- Fcgr1a (Fc gamma receptor 1A): ISO PMID:26025597; ISO PMID:30970080 | disease progression, ISO PMID:29764370
- Gstt1 (glutathione S-transferase theta 1): susceptibility, ISO PMID:20297661
- RT1-Bb (RT1 class II, locus Bb): ISO PMID:28612994 | disease progression, ISO PMID:19230186 | susceptibility, ISO PMID:24024195
- Ccl1 (C-C motif chemokine ligand 1): ISO PMID:18703681 | susceptibility, ISO PMID:19057661
- Sftpa1 (surfactant protein A1): susceptibility, ISO PMID:12476938; ISO PMID:16292672
- Il1a (interleukin 1 alpha): ISO PMID:9176116
- Cyp27b1 (cytochrome P450, family 27, subfamily b, polypeptide 1): sexual dimorphism, ISO PMID:38876405 | susceptibility, ISO PMID:38876405
- Tap1 (transporter 1, ATP binding cassette subfamily B member): ISO PMID:21843574
- Cd1d1 (CD1d1 molecule): susceptibility, ISO PMID:30972222
- Mir30a (microRNA 30a): disease progression, ISO PMID:25866116
- Nat2 (N-acetyltransferase 2): susceptibility, ISO PMID:20297661
- Ccl19 (C-C motif chemokine ligand 19): ISO PMID:19933855
- Gbe1 (1,4-alpha-glucan branching enzyme 1): ISO PMID:28355295
- Trem1 (triggering receptor expressed on myeloid cells 1): disease progression, ISO PMID:29844416
- Crp (C-reactive protein): ISO PMID:21197091 | severity, ISO PMID:21219690
- Il17a (interleukin 17A): ISO PMID:26345782 | treatment, ISO PMID:36483566
- Vdr (vitamin D receptor): ISO PMID:15295697; ISO PMID:18231846; ISO PMID:38398882 | sexual dimorphism, ISO PMID:38706548 | susceptibility, ISO PMID:17236578; ISO PMID:18397302; ISO PMID:20231985; 1 more
- Il18 (interleukin 18): ISO PMID:15955140
- Il1rl1 (interleukin 1 receptor-like 1): ISO PMID:28128217
- Cd274 (CD274 molecule): ISO PMID:23661793
- Ccr5 (C-C motif chemokine receptor 5): ISO PMID:16379602
- Ereg (epiregulin): susceptibility, ISO PMID:30634928
- Pdcd1 (programmed cell death 1): ISO PMID:23661793 | treatment, ISO PMID:23661793
- Havcr2 (hepatitis A virus cellular receptor 2): ISO PMID:21382414
- Nfkbia (NFKB inhibitor alpha): ISO PMID:9379002
- Il23a (interleukin 23 subunit alpha): ISO PMID:11801672; ISO PMID:16002675; ISO PMID:20624887; 1 more
- Clec4m (C-type lectin domain family 4 member M): ISO PMID:17224292; ISO PMID:19770268 | susceptibility, ISO PMID:24874302
- Marco (macrophage receptor with collagenous structure): susceptibility, ISO PMID:23617307; ISO PMID:27853145; ISO PMID:28693442
- Cxcl6 (C-X-C motif chemokine ligand 6): susceptibility, ISO PMID:16790804
- Tlr6 (toll-like receptor 6): susceptibility, ISO PMID:37051380
- Il17f (interleukin 17F): ISO PMID:23219503; ISO PMID:26045845; ISO PMID:26345782 | treatment, ISO PMID:36483566
- Batf2 (basic leucine zipper ATF-like transcription factor 2): disease progression, ISO PMID:29764370
- Gstm1 (glutathione S-transferase mu 1): susceptibility, ISO PMID:20297661
- Mmp3 (matrix metallopeptidase 3): ISO from CTD PMID:24890593
- Ccr2 (C-C motif chemokine receptor 2): disease progression, ISO PMID:11438742
- Gbp5 (guanylate binding protein 5): ISO PMID:26025597
- Akt1 (AKT serine/threonine kinase 1): susceptibility, ISO PMID:20141546
- Il27 (interleukin 27): ISO PMID:30948177 | exacerbates, ISO PMID:31949807
- Tlr2 (toll-like receptor 2): ISO PMID:19552525; ISO PMID:20113509; ISO PMID:38706548 | onset, ISO PMID:30529560 | susceptibility, ISO PMID:19723394; ISO PMID:20298136; ISO PMID:25928077; 1 more
- Il1rn (interleukin 1 receptor antagonist): ISO PMID:10543265; ISO PMID:14619382 | severity, ISO PMID:10631206
- Il4 (interleukin 4): severity, ISO PMID:20832364
- Alox5 (arachidonate 5-lipoxygenase): susceptibility, ISO PMID:18174194
- Cd86 (CD86 molecule): ISO PMID:17713660
- Ddit3 (DNA-damage inducible transcript 3): ISO PMID:20856677
- Cxcl2 (C-X-C motif chemokine ligand 2): disease progression, ISO PMID:20454613
- Irf1 (interferon regulatory factor 1): ISO PMID:11083808
- Dusp14 (dual specificity phosphatase 14): onset, ISO PMID:26938665
- Tlr4 (toll-like receptor 4): ISO PMID:18008256 | severity, ISO PMID:20403143 | susceptibility, ISO PMID:19575238; ISO PMID:25928077; ISO PMID:37051380

Shown not to apply (6):
- Il17f : no association, ISO PMID:23219503; ISO PMID:26045845; ISO PMID:34958532
- Il12rb1 : no association, ISO PMID:17392024
- Ifngr2 : no association, ISO PMID:25815589
- Cyp27b1 : no association, ISO PMID:33882819
- Cyba (cytochrome b-245 alpha chain): no association, ISO PMID:16608528
- Il17a : no association, ISO PMID:26045845; ISO PMID:34958532

Further genes annotated to more specific terms (1):
- Sting1 (stimulator of interferon response cGAMP interactor 1)

Identifier: DOID:2957
Synonyms: Pulmonary Consumption; pulmonary consumptions; Pulmonary Phthises; Pulmonary Phthisis; pulmonary tuberculoses
Parent terms: is a tuberculosis; is a lung disease; is a Respiratory Tract Infections
Child terms with annotated genes: Silicotuberculosis (1)
